Cell type: Epithelial cell, Trachea
Species: Homo sapiens
Database: CellMarker 2.0
Cell Ontology: CL:0000066
Papers: Influenza virus infection increases ACE2 expression and shedding in human small airway epithelial cells. The European respiratory journal 2021 (PMID 33419885)
Tissue: Trachea
Condition: normal

Marker genes (1):
- SCGB1A: review (PMID 33419885)
